Set: GOBP_MESONEPHRIC_TUBULE_FORMATION
Species: Homo sapiens
Database: MSigDB 2026.2.Hs, GO biological process
Description: mesonephric tubule formation
Exact source: GO:0072172

Members (7):
- SIX1 (SIX homeobox 1)
- GREM1 (gremlin 1, DAN family BMP antagonist)
- GDNF (glial cell derived neurotrophic factor)
- NOG (noggin)
- GATA3 (GATA binding protein 3)
- SIX4 (SIX homeobox 4)
- OSR1 (odd-skipped related transcription factor 1)
